Relations of Homo sapiens VTI1A in curated interaction databases, through Pathway Commons

VTI1A interacts with APEX1 (BioGRID) [PMID 28986522]; ARF6 (BioGRID) [PMID 34079125]; ASPH (BioGRID) [PMID 33961781]; B3GAT1 (BioGRID) [PMID 34079125]; B4GALT5 (BioGRID) [PMID 33961781]; BET1 (IntAct/BioGRID) [PMID 29568061, 33961781]; CFTR (IntAct) [PMID 36012204]; CLCN5 (BioGRID) [PMID 35271311]; CLEC12A (IntAct/BioGRID) [PMID 26186194, 28514442, 33961781]; EDEM1 (BioGRID) [PMID 32423001]; GOLPH3 (BioGRID) [PMID 35271311]; GPRC5B (BioGRID) [PMID 33961781]; HAUS1 (IntAct/BioGRID) [PMID 28514442, 33961781]; HLA-C (BioGRID) [PMID 33961781]; HNRNPL (BioGRID) [PMID 28611215]; IGF2R (BioGRID) [PMID 35271311]; LAMP2 (BioGRID) [PMID 34079125]; LAMP3 (BioGRID) [PMID 34079125]; LAMTOR1 (BioGRID) [PMID 34079125]; MARCKS (BioGRID) [PMID 34079125]; NAPA (IntAct/BioGRID) [PMID 30833792, 33961781, 35271311]; NAPG (BioGRID) [PMID 33961781, 35271311]; NSF (BioGRID) [PMID 35271311]; PTP4A2 (BioGRID) [PMID 36300783]; RAB2A (BioGRID) [PMID 34079125].
VTI1A interacts with RAB4A (BioGRID) [PMID 34079125]; RAB5A (BioGRID) [PMID 34079125]; RAB5C (BioGRID) [PMID 34079125]; RAB9A (BioGRID) [PMID 34079125]; RHOC (BioGRID) [PMID 31871319]; RNF4 (BioGRID) [PMID 29180619]; SCFD1 (BioGRID) [PMID 35271311]; SEC22B (BioGRID) [PMID 33961781]; SLC39A4 (BioGRID) [PMID 33961781]; SMPD1 (BioGRID) [PMID 33961781]; SNAP29 (BioGRID) [PMID 33961781, 35271311]; STX10 (BioGRID) [PMID 35271311]; STX11 (BioGRID) [PMID 33961781]; STX12 (IntAct/DIP/BioGRID/HPRD) [PMID 17159904, 25799061, 26186194, 28514442, 33961781, 35271311]; STX16 (DIP/BioGRID/HPRD) [PMID 11839770, 25799061, 35271311]; STX18 (BioGRID) [PMID 33961781]; STX6 (IntAct/DIP/BioGRID/HPRD) [PMID 17159904, 23932592, 25799061, 26186194, 28514442, 33961781 and 2 more]; STX7 (IntAct/BioGRID) [PMID 11101518, 26186194, 28514442, 33961781]; STX8 (BioGRID) [PMID 11101518, 33961781, 35271311]; TFRC (BioGRID) [PMID 35271311]; TMBIM6 (IntAct/BioGRID) [PMID 21988832]; TMEM171 (BioGRID) [PMID 33961781]; TMEM74 (BioGRID) [PMID 33961781]; TMEM9 (BioGRID) [PMID 33961781]; TMEM9B (BioGRID) [PMID 33961781].
VTI1A interacts with TRPC4AP (BioGRID) [PMID 33961781]; VAMP3 (DIP/BioGRID) [PMID 11839770, 25799061, 35271311]; VAMP4 (IntAct/DIP/BioGRID/HPRD) [PMID 11839770, 17159904, 25799061, 28514442, 33961781, 35271311]; VAMP5 (IntAct/BioGRID) [PMID 30833792, 33961781]; VAMP8 (BioGRID) [PMID 11101518]; VPS45 (BioGRID) [PMID 33961781, 35271311]; VPS50 (IntAct/DIP) [PMID 25799061]; VPS51 (IntAct/DIP) [PMID 23932592, 25799061]; VPS52 (DIP) [PMID 23932592, 25799061]; VPS53 (DIP) [PMID 25799061]; VTI1B (BioGRID) [PMID 35271311]; ZDHHC12 (BioGRID) [PMID 33961781].
VTI1A is in a complex with STX16 (CORUM) [PMID 11839770]; STX6 (CORUM) [PMID 11839770]; VAMP3 (CORUM) [PMID 11839770]; VAMP4 (CORUM) [PMID 11839770]; VTI1B (CORUM) [PMID 11839770].